triokinase activity
Xenopus tropicalis, Gene Ontology annotations

Catalysis of the reaction: D-glyceraldehyde + ATP = D-glyceraldehyde 3-phosphate + ADP + 2 H+.

Identifier: GO:0050354
Parent terms: is a kinase activity; is a phosphotransferase activity, alcohol group as acceptor
Aspect: molecular function
Evidence codes: IEA electronic annotation

Genes annotated directly (1):
- tkfc (triokinase/FMN cyclase): enables, IEA
